Organism: Mus musculus
Source: RegNetwork

Targets (627):
mmu-miR-1198-5p, Gbf1, mmu-miR-30d-3p, Mir6336, mmu-miR-344d-3-5p, mmu-miR-1186b, Gm4285, Fbxl7, mmu-miR-146a-5p, mmu-miR-666-5p, Bap1, mmu-miR-466b-3p, Exoc6b, mmu-miR-191-3p, mmu-miR-5615-5p, Slc26a7, mmu-miR-758-3p, D7Ertd443e, Ntrk2, mmu-miR-212-3p, Slc6a20a, Mir6399, Crhbp, Dnm2, mmu-miR-3071-5p,
Sema3c, Mknk1, mmu-let-7d-3p, Jun, Gpr52, Calb1, Zfp36l1, Tmem238, mmu-miR-181d-3p, mmu-miR-669a-3p, Or5al1, mmu-miR-466b-5p, Scarna17, Etl4, mmu-miR-543-5p, Mir28b, Ero1b, mmu-miR-466g, A230009B12Rik, Asic4, Samd7, Mir1893, Homer1, Pax9, mmu-let-7a-1-3p,
Fcho2, mmu-miR-452-3p, Mir5124a, Meis1, Bmal1, Mir6378, mmu-miR-5619-5p, Ddi1, Mir6343, Nfkbia, Krtap10-10, Zfhx3, Gm9899, mmu-miR-679-3p, Mir6417, mmu-miR-702-5p, Krtap13-21, Kera, mmu-miR-181b-5p, 9530091C08Rik, Kdm8, Klf14, mmu-miR-669h-5p, mmu-miR-30e-3p, mmu-miR-376c-5p,
Or2w3, mmu-miR-3084-5p, Slc4a4, Mir6362, Il17a, Nfatc4, mmu-miR-5615-3p, Rb1, Mir1898, Lypd1, Mir376a, Sncaip, Abhd14b, mmu-miR-216b-3p, Sox4, mmu-miR-132-5p, mmu-miR-181c-3p, mmu-miR-212-5p, Mcee, mmu-miR-1957b, mmu-miR-184-3p, C130021I20Rik, Mir6388, Phax, Speg,
Cemip2, Arid5b, Uchl3, mmu-miR-124-3p, Cisd3, Kcnip2, mmu-miR-132-3p, Tubgcp6, Mir882, Angptl3, mmu-miR-191-5p, Nrap, Aars2, mmu-miR-181c-5p, Mnt, Adgrb3, Or10d3, Pbx3, mmu-miR-465c-3p, mmu-miR-300-5p, 4930488L21Rik, Asgr1, Psme3ip1, Zc2hc1b, Rpe,
Mir709, Polr2b, Or4k6, Csmd2os, Dhrs13, Kif13b, Eri3, mmu-miR-466l-3p, mmu-miR-872-3p, Med9os, mmu-miR-329-5p, Onecut2, mmu-miR-3096b-5p, mmu-miR-142-3p, Or2c1, mmu-miR-3077-3p, mmu-miR-32-5p, mmu-miR-466l-5p, mmu-miR-3058-3p, Pou2f1, mmu-miR-425-3p, Mir6420, mmu-miR-1940, mmu-miR-182-5p, Ccdc167,
mmu-miR-351-3p, mmu-miR-455-5p, Itga3, mmu-miR-362-5p, mmu-miR-3109-3p, Lrrc14, mmu-miR-199a-5p, Eral1, mmu-miR-684, Tm2d3, Phf12, Or2b2, mmu-miR-137-5p, Rbm18, mmu-miR-199a-3p, Crebbp, Dcaf5, Mir5130, B3gat3, mmu-miR-654-5p, Macf1, mmu-miR-3084-3p, Mir6407, Galnt5, Tfb1m,
mmu-miR-1198-3p, mmu-miR-503-3p, 1700001K23Rik, Cacna1d, Eaf2, Nr2f2, Sertad4, mmu-miR-675-3p, Phf21b, mmu-miR-463-5p, mmu-miR-465b-5p, Sfta2, Ppfibp2, Sh2d1a, Rpp25, Syp, Dpysl3, mmu-miR-3079-3p, Atp6v1c1, AI314278, Gsc, mmu-miR-128-3p, Mirlet7b, mmu-miR-297a-5p, mmu-miR-133b-5p,
mmu-miR-543-3p, Hs3st2, mmu-miR-1930-5p, mmu-miR-466h-5p, Mir1983, Or12d2, Smyd1, mmu-miR-1193-5p, Snord38a, mmu-miR-344b-3p, Lysmd1, Rep15, Mkln1, Mir1942, Rhobtb3, Ednra, Large1, Satb1, mmu-miR-465c-5p, mmu-miR-211-3p, Notum, 9430021M05Rik, mmu-miR-128-1-5p, mmu-miR-344d-3p, mmu-miR-146a-3p,
Mir5108, Pcsk2, Mir5709, Nrp2, Pik3r1, mmu-miR-211-5p, mmu-miR-30d-5p, mmu-miR-100-3p, mmu-miR-3064-5p, Mir376c, Prkaca, 4930405A21Rik, mmu-miR-3109-5p, Tmprss13, mmu-let-7c-5p, mmu-miR-675-5p, mmu-miR-34b-5p, Ubox5, mmu-let-7b-3p, Rbm4, Tmem161b, mmu-miR-758-5p, Mir5113, mmu-miR-466n-5p, Nid2,
B3gnt4, Gon4l, Marveld2, Cyth3, Arl6ip1, 1700019A02Rik, Gm5095, mmu-miR-376a-3p, Nab1, 4930467D21Rik, Sesn1, Zfp281, Pcdh10, mmu-let-7f-1-3p, Ifrd2, Casc3, mmu-let-7a-5p, mmu-miR-465b-3p, mmu-miR-148b-5p, mmu-miR-669p-3p, Fbxw7, Ndufb5, mmu-miR-1941-5p, mmu-miR-322-5p, Mir718,
Or13c7e, Sh2b3, Plcl2, mmu-let-7d-5p, Eci2, Mir1946a, mmu-miR-3071-3p, mmu-miR-669o-5p, Iftap, Dpcd, mmu-miR-9-3p, mmu-miR-323-5p, Pabir1, Krt4, Fam204a, mmu-miR-6418-5p, Atpaf2, Tead4, A930004D18Rik, 1700034P13Rik, Sybu, Rnase12, Mir667, Cabp7, mmu-miR-741-3p,
mmu-miR-96-5p, Mir6338, Cdc42bpa, Mir5116, Mir1949, mmu-miR-183-5p, Syt13, Eif4ebp2, mmu-miR-455-3p, Hand1, Slc35b2, Igip, Krtap10-33, mmu-miR-872-5p, A630075F10Rik, Gm5087, Rock1, mmu-miR-346-5p, mmu-miR-6416-5p, Or12d13, mmu-miR-122-5p, Mir124a-2, Vsx2, Mir30d, Dhx8,
Or13c25, Prps1l1, Krtap10-4, Kif15, mmu-let-7f-5p, mmu-miR-5619-3p, mmu-miR-362-3p, Hoxa11os, Gm8179, mmu-miR-351-5p, Cacna2d1, Mir3964, mmu-miR-3061-3p, mmu-miR-322-3p, mmu-miR-376b-5p, Fgf6, Cbln2, Asxl1, mmu-miR-203-3p, Pex12, mmu-miR-329-3p, Sox2, Mir669i, Fnip2, Mir137,
Mir3473e, Fap, mmu-miR-137-3p, Or1aa2, Syk, mmu-miR-148b-3p, Mir6377, mmu-miR-181d-5p, Ube2h, Meis2, 1700108J01Rik, mmu-miR-467a-3p, F930015N05Rik, Nol4l, Adcy8, Or10v9, Wrn, mmu-miR-741-5p, mmu-miR-193b-5p, 2310008N11Rik, Nkx2-1, Mir767, mmu-miR-376b-3p, mmu-miR-196b-5p, mmu-miR-5129-3p,
Or12d12, Mir763, mmu-miR-5129-5p, 2610028E06Rik, 4930519F24Rik, Gsk3b, mmu-miR-501-5p, Mfsd11, mmu-miR-183-3p, Mir681, mmu-miR-142-5p, mmu-miR-680, mmu-miR-6416-3p, Mir719, mmu-miR-206-3p, Mir669n, mmu-miR-666-3p, mmu-miR-6418-3p, Hbb-y, Eif4enif1, mmu-miR-361-5p, Mir5124b, Gabrr3, Mir30f, Herc1,
mmu-miR-221-5p, Msantd4, 2310057M21Rik, Chrnb3, mmu-miR-9-5p, Rassf7, mmu-miR-669a-5p, mmu-miR-3082-5p, mmu-miR-196b-3p, Dock3, mmu-miR-32-3p, Nkd1, mmu-miR-30e-5p, Pbx1, Foxb1, H2ax, Erc2, Smim15, Mir376b, mmu-miR-654-3p, Tcf4, Or5d37, Mir128-1, Lmntd2, C2cd2,
Zfp512b, Shbg, Mta2, Lhx9, Or9k2, mmu-miR-467a-5p, Isg20l2, Abhd14a, Cyp26c1, mmu-let-7b-5p, mmu-miR-96-3p, Tnrc6b, mmu-miR-3064-3p, 1810019D21Rik, AA960436, Eif2s1, Krt35, Ndst3, mmu-miR-5132-3p, mmu-miR-34b-3p, mmu-miR-503-5p, Hoxa1, Angpt1, mmu-miR-5132-5p, mmu-miR-3096a-3p,
Aqp3, Txndc11, Fastkd5, mmu-miR-122-3p, mmu-miR-3057-3p, Pabpc1, Pcdh18, Zeb2, Rtl6, Grm5, Tle4, mmu-miR-221-3p, mmu-miR-124-5p, Gmfg, Or2ag1, Smarcc1, Rnf152, Ttll3, mmu-miR-501-3p, mmu-miR-1894-3p, mmu-miR-667-3p, mmu-miR-3061-5p, Zfp334, Mir6375, Rps19,
mmu-miR-100-5p, Uspl1, Prr5l, Mirlet7c-2, Rundc3b, Inka1, mmu-miR-346-3p, Utp15, Fabp7, Stimate, mmu-miR-323-3p, mmu-miR-466n-3p, Mir300, Mbd6, C230096C10Rik, mmu-miR-679-5p, Ptprd, Spryd4, Hrk, 1700119H24Rik, Tctn3, Mir654, mmu-miR-425-5p, Zic5, mmu-miR-667-5p,
Zbtb35, Mir203, Mir1962, Ntm, Hdac9, Gm5127, Crim1, mmu-miR-133b-3p, mmu-miR-1930-3p, Pcdhac1, Snora19, Ndufc1, mmu-miR-203-5p, mmu-miR-3097-5p, Pik3cg, Eif1ad, Prrt1, Itga5, mmu-miR-301a-5p, mmu-miR-463-3p, mmu-miR-344b-5p, mmu-miR-361-3p, Or51g1, Magi1, Rap1a,
mmu-miR-222-3p, Nrl, Mir301, Arpp21, Kirrel3, 1700109G15Rik, Ogfod1, mmu-miR-3077-5p, Arhgap25, Mir211, Acrbp, Stk32a, mmu-miR-184-5p, Mir6374, Mir707, Dnajc3, mmu-miR-669h-3p, Deaf1, Qtrt1, 6330418K02Rik, Zfp608, Robo1, Olfr100, mmu-miR-1894-5p, mmu-miR-3082-3p,
mmu-miR-3096b-3p, Klhl20, mmu-miR-193b-3p, Eef1a2, mmu-miR-340-3p, mmu-miR-3097-3p, Cntnap5a, Mir1969, Dach1, Psmc3ip, mmu-miR-328-5p, Prag1, mmu-miR-669o-3p, mmu-let-7c-2-3p, Dexi, Mir1950, Deup1, B230119M05Rik, Zdhhc9, mmu-miR-1193-3p, Mir1960, Mir702, Mpped2, mmu-miR-494-5p, mmu-miR-99a-5p,
mmu-miR-3058-5p, Mir6352, Cops3, mmu-miR-99a-3p, Ccdc122, Moap1, Or13c7, mmu-miR-3096a-5p, Prkcz, Celrr, Frs2, mmu-miR-466h-3p, Polr2i, Mir21b, Mir105, mmu-miR-1941-3p, Lmf1, Pax6, mmu-miR-452-5p, Mir467g, Marchf2, Jade1, mmu-miR-376c-3p, mmu-miR-3057-5p, Sh3gl2,
mmu-miR-669p-5p, mmu-miR-300-3p, 4931403G20Rik, mmu-miR-376a-5p, Fbn1, mmu-miR-494-3p, mmu-miR-328-3p, mmu-miR-216b-5p, mmu-miR-340-5p, mmu-miR-3079-5p, mmu-miR-301a-3p, Or5d18, mmu-miR-222-5p, Mir872, Or10x4, Pnma5, mmu-miR-702-3p, Il1r1, mmu-miR-181b-2-3p, Aatf, Ska2, Gm2109, mmu-miR-297a-3p, Gtf2a1l, Nkiras1,
mmu-miR-182-3p, mmu-miR-206-5p

Regulator: Hoxa9 (homeobox A9)
